Schinzel-Giedion syndrome
Homo sapiens, Alliance of Genome Resources disease annotations

An ectodermal dysplasia characterized by distinctive facial features, hydronephrosis, severe developmental delay, typical skeletal malformations, genital and cardiac anomalies, and increased tumor prevalence that has material basis in heterozygous mutation in the SETBP1 gene on chromosome 18q12.3.

Identifier: DOID:0070509
Synonyms: Schinzel-Giedion midface-retraction syndrome; SGS
Parent terms: is a autosomal dominant disease; is a intellectual disability; is a ectodermal dysplasia; is a Malformed Nails; is a Congenital Hand Deformities; is a Craniofacial Abnormalities
Evidence codes: IAGP association of genotype and phenotype

Associated genes (1):
- SETBP1 (SET binding protein 1): implicated, IAGP
